Organism: Schizosaccharomyces pombe
Source: PomBase single-locus phenotype annotations

Genes whose perturbation gives this phenotype (1):
- hva22 (ER membrane organization protein, HVA22/TB2/DP1 family protein): hva22delta (deletion, Western blot assay) PMID:37939137

Phenotype: abolished nucleophagy during cellular response to Endoplasmic Reticulum stress
A cellular process phenotype in which autophagic degradation of the nucleus during Endoplasmic Reticulum stress is abolished.
Identifier: FYPO:0008385
Parent terms: is a abnormal nucleophagy
